Relations of Homo sapiens GAGE2E in curated interaction databases, through Pathway Commons

GAGE2E interacts with PPIB (IntAct) [PMID 30021884].